# PMC3985196-317853.f1.pdf-40-ZNF528 ZNF528

Organism: Homo sapiens
Source: Enrichr library Rummagene transcription factors
Set type: gene sets mined from supplementary tables of open-access papers
Resource: https://rummagene.com/

Genes (36):
CLCN5 F2RL1 NDFIP2 DIPK2A PALLD NEGR1 S1PR3 EDEM1 CENPV LACTB SUSD5 CLSTN3 P4HA1 BACE2 FABP5 ANGPT1 IDH2 XYLT2 FRYL METTL9 PDK1 FABP5P3 DOP1B ITSN1 MT-CO3
TSC22D2 SCARA3 RORA FERMT1 SPX MAPK13 RCAN1 IL1RAP SLC7A14 HSPA13 PHTF1

Study: PMC3985196
